cloacal septation
Macaca mulatta, Gene Ontology annotations

The separation of the single opening of the digestive, urinary, and reproductive tracts, the cloaca, into multiple isolated openings during development.

Identifier: GO:0060197
Synonyms: cloaca septation
Parent terms: is a tube morphogenesis; part of cloaca development
Aspect: biological process
Evidence codes: IEA electronic annotation

Genes annotated directly (1):
- WNT11 (Wnt family member 11): involved in, IEA
